# abnormal lung lobe morphology

Organism: Mus musculus (genes given as human orthologs)
Source: Harmonizome dataset MPO Gene-Phenotype Associations
Set type: phenotype
Association: gene-phenotype associations from phenotyping studies of knockout mice
Measurement: association by various assays depending on phenotype

any structural anomaly of any of the anatomically and functionally distinct subunits (lobes) comprising the left or right lung, where each lobe receives air from its own secondary bronchus and is separated from it neighbors by one or more fissures (walls of connective tissue) (Mammalian Phenotype Ontology, MP_0010975)

Genes (24):
IFT74 VANGL2 DYNC2H1 FRAS1 MKS1 FGFR2 FSTL1 ZFPM2 GRHL2 ITGA8 SCRIB CITED2 FOXF1 SHH SEC24B GLI3 KIF7 TCF21 GLI2 DNAH11 FGF18 CELSR1 PTK7 FREM1

Link: http://www.informatics.jax.org/searches/Phat.cgi?id=MP:0010975
